Organism: Homo sapiens
Source: MSigDB 2026.2.Hs, GO biological process

Members (79):
ABI1 ANGPT1 ANGPT4 ARL2BP BANK1 CADM4 CASS4 CD80 CHMP6 CNOT7 CNTF CSF1R CSPG4 CTF1 DMTN DOK7 EGFR EPHA7 ERBB4 ERRFI1 FGF10 FGF7 FGFR3 FLT3 GPRC5A
HES1 IFNG IFNL1 IL10 IL10RA IL10RB IL11 IL12A IL13 IL13RA1 IL15 IL18 IL20 IL21 IL2RG IL31RA IL4 IL4R IL6 IL7 IL7R ITGB2 JAK2 KIT LACRT
LIF LILRA5 NEDD9 NRG1 OSM PARP14 PARP9 PDCL3 PIBF1 PTK6 PTPN2 RAP2B RAP2C SAMSN1 SFRP1 SFRP2 SNX6 SOCS4 SOCS5 SRCIN1 TNFRSF18 TNFSF18 TNK2 TSG101 UNC119
VEGFB VPS25 ZFYVE28 ZGPAT

Gene list: GOBP_REGULATION_OF_PEPTIDYL_TYROSINE_PHOSPHORYLATION
regulation of peptidyl-tyrosine phosphorylation
Exact source: GO:0050730
